Organism: Macaca mulatta
Source: Gene Ontology annotations
Aspect: cellular component
Evidence codes: IBA biological aspect of ancestor; IEA electronic annotation; ISS sequence or structural similarity

Genes annotated directly (4):
- ACHE (acetylcholinesterase): is active in, IEA | located in, IEA
- F2R (coagulation factor II thrombin receptor): located in, ISS
- LRP4 (LDL receptor related protein 4): located in, IEA; ISS (part of myotube)
- SPOCK1 (SPARC (osteonectin), cwcv and kazal like domains proteoglycan 1): located in, ISS

Genes annotated directly: is active in, IBA (5):
FCHSD1, FCHSD2, UNC13A, UNC13B, UNC13C

Genes annotated directly: located in, IEA | is active in, IBA (4):
DLG4, DLG3, DLG2, DLG1

Genes annotated directly: is active in, IBA | located in, IEA (5):
PDZRN3, RAPSN, SYNC, SYNGR3, UTRN

Genes annotated directly: is active in, IEA (20):
CD2AP, DNAJC5, DLGAP3, CRK, ITGA3, CHRND, NEFL, TUBA4A, LAMB2, SARM1, STXBP5L, LAMA4, NGFR, LAMA2, CHRNB1, STX1B, CHRNE, ERBB2, ERBB4, DLGAP4

Genes annotated directly: located in, IEA (19):
CDH15 CHRNA1 CIB2 COL4A5 DES DOK7 HDAC4 ITGB1 MUSK MYH10 MYH9 PRKACA PRKAR1A SERPINE2 SLC5A7 SLC8A3 SV2A SYP TRIP4

Further genes annotated to more specific terms (1):
BLOC1S6

GO term: neuromuscular junction
The junction between the axon of a motor neuron and a muscle fiber. In response to the arrival of action potentials, the presynaptic button releases molecules of neurotransmitters into the synaptic cleft. These diffuse across the cleft and transmit the signal to the postsynaptic membrane of the muscle fiber, leading to a change in post-synaptic potential.
Identifier: GO:0031594
Parent terms: is a synapse
Child terms with annotated genes: postsynapse of neuromuscular junction (1)
